# GUCUUAC

Organism: Gallus gallus
Source: miEAA, miRBase Seed family mature

microRNAs (1):
gga-miR-429-5p
